severe combined immunodeficiency 104
Drosophila melanogaster, Alliance of Genome Resources disease annotations

A severe combined immunodeficiency that is characterized by the onset of recurrent infections in early infancy and that has material basis in homozygous or compound heterozygous mutation in the interleukin-7 receptor gene (IL7R) on chromosome 5p13.

Identifier: DOID:0090014
Synonyms: autosomal recessive T cell-negative, B-cell negative, NK cell-positive SCID; autosomal recessive T cell-negative, B-cell positive, NK cell-positive SCID; IL-7R; IMD104; immunodeficiency 104; interleukin-7 receptor alpha deficiency
Parent terms: is a autosomal recessive disease; is a severe combined immunodeficiency
Evidence codes: IEA electronic annotation

Associated genes (2):
- hop (hopscotch): implicated via orthology, IEA based on Jak3 (Mmu)
- coro (Coronin): implicated via orthology, IEA based on Coro1a (Mmu)
